Organism: Homo sapiens
Source: miEAA, miRPathDB GO Cellular component mature

microRNAs (2):
- hsa-miR-3928-3p
- hsa-miR-449a

microRNA set: chromatin silencing complex
